# ZNF175 (zinc finger protein 175) (part 1 of 3)

Organism: Homo sapiens
Source: TFLink, small- and large-scale evidence

Targets (9511):
A1BG, A1CF, A2M, AAAS, AACS, AAK1, AAMDC, AAMP, AANAT, AAR2, AARS1, AARS2, AARSD1, AASDH, AASS, AATF, ABAT, ABCA1, ABCA2, ABCA3, ABCA4, ABCA5, ABCA7, ABCB10, ABCB6,
ABCB8, ABCC1, ABCC10, ABCC12, ABCC2, ABCC3, ABCC4, ABCC5, ABCD1, ABCD3, ABCD4, ABCE1, ABCF1, ABCF2, ABCF3, ABCG1, ABCG5, ABHD1, ABHD10, ABHD11, ABHD12, ABHD13, ABHD14A-ACY1, ABHD14B, ABHD15,
ABHD16A, ABHD17A, ABHD17B, ABHD18, ABHD3, ABHD4, ABHD5, ABI1, ABI2, ABITRAM, ABL1, ABLIM1, ABLIM2, ABLIM3, ABRAXAS2, ABT1, ABTB1, ABTB2, ABTB3, ACAA1, ACACA, ACACB, ACAD10, ACAD8, ACAD9,
ACADM, ACADSB, ACAP2, ACAT1, ACBD3, ACBD4, ACBD5, ACBD6, ACCS, ACD, ACE2, ACER2, ACER3, ACIN1, ACKR1, ACKR2, ACLY, ACO1, ACO2, ACOT11, ACOT13, ACOT6, ACOT8, ACOX1, ACOX2,
ACOX3, ACP1, ACP2, ACP6, ACSF2, ACSL3, ACSL4, ACSL5, ACSL6, ACSM3, ACSM4, ACTA2, ACTB, ACTG1, ACTL6A, ACTL6B, ACTMAP, ACTN1, ACTN3, ACTN4, ACTR10, ACTR1A, ACTR1B, ACTR2, ACTR3,
ACTR3B, ACTR3C, ACTR5, ACTR8, ACVR1, ACVR1B, ACVR1C, ACVR2A, ACVR2B, ACY1, ACY3, ACYP1, ACYP2, ADAM15, ADAM17, ADAM19, ADAM28, ADAM8, ADAM9, ADAMTS14, ADAMTS17, ADAMTS4, ADAMTS6, ADAMTSL4, ADAMTSL5,
ADAP2, ADAR, ADAT1, ADAT2, ADAT3, ADCK1, ADCY10, ADCY6, ADCY9, ADCYAP1, ADD1, ADGB, ADGRA3, ADGRB3, ADGRF3, ADGRG3, ADGRG6, ADH4, ADH5, ADHFE1, ADI1, ADIPOR1, ADIRF, ADISSP, ADK,
ADM, ADM2, ADNP, ADO, ADORA2A, ADORA2B, ADORA3, ADPRM, ADPRS, ADRA1A, ADRA1D, ADRA2C, ADRM1, ADSL, ADSS2, AEBP2, AEN, AFAP1L1, AFDN, AFF1, AFF4, AFG1L, AFG2A, AFG2B, AFG3L2,
AFMID, AFP, AFTPH, AGA, AGBL2, AGBL3, AGER, AGFG1, AGFG2, AGL, AGMAT, AGO2, AGO3, AGO4, AGPAT1, AGPAT3, AGPAT5, AGPS, AGRN, AGT, AGTPBP1, AGTRAP, AGXT, AHCTF1, AHCY,
AHCYL1, AHCYL2, AHI1, AHNAK, AHR, AHSA1, AHSA2P, AHSG, AIDA, AIF1L, AIFM1, AIFM2, AIFM3, AIG1, AIMP2, AIP, AIRIM, AJUBA, AK1, AK2, AK3, AK4, AK7, AK9, AKAP1,
AKAP11, AKAP17A, AKAP3, AKAP7, AKAP8, AKAP8L, AKAP9, AKIP1, AKIRIN1, AKIRIN2, AKNA, AKR1A1, AKR1B1, AKR1B15, AKR1D1, AKR1E2, AKR7A2, AKT1, AKT2, ALAD, ALAS1, ALB, ALCAM, ALDH16A1, ALDH18A1,
ALDH1B1, ALDH1L1, ALDH2, ALDH3A2, ALDH4A1, ALDH5A1, ALDH6A1, ALDH7A1, ALDH8A1, ALDOA, ALG1, ALG10B, ALG11, ALG12, ALG14, ALG2, ALG3, ALG5, ALG6, ALG8, ALG9, ALKAL2, ALKBH1, ALKBH2, ALKBH3,
ALKBH4, ALKBH5, ALKBH7, ALKBH8, ALLC, ALMS1, ALOXE3, ALPK1, ALPK2, ALS2, ALYREF, AMACR, AMBP, AMBRA1, AMD1, AMDHD1, AMDHD2, AMER1, AMFR, AMMECR1, AMN, AMN1, AMPD3, AMT, ANAPC10,
ANAPC15, ANAPC16, ANAPC2, ANAPC4, ANAPC5, ANAPC7, ANG, ANGEL2, ANGPTL1, ANGPTL2, ANGPTL4, ANGPTL8, ANKFY1, ANKH, ANKHD1, ANKHD1-EIF4EBP3, ANKIB1, ANKLE2, ANKMY2, ANKRA2, ANKRD1, ANKRD10, ANKRD11, ANKRD12, ANKRD13A,
ANKRD13B, ANKRD13C, ANKRD13C-DT, ANKRD13D, ANKRD16, ANKRD17, ANKRD18A, ANKRD23, ANKRD24, ANKRD26, ANKRD28, ANKRD31, ANKRD33, ANKRD34A, ANKRD37, ANKRD39, ANKRD40, ANKRD42, ANKRD46, ANKRD49, ANKRD50, ANKRD52, ANKRD54, ANKRD6, ANKRD62,
ANKRD65, ANKRD9, ANKS1A, ANKS3, ANKS4B, ANKS6, ANKUB1, ANKZF1, ANLN, ANO10, ANO4, ANO6, ANO7, ANO8, ANO9, ANP32A, ANP32B, ANP32E, ANTKMT, ANTXR1, ANTXR2, ANTXRL, ANXA1, ANXA11, ANXA2,
ANXA2R, ANXA4, ANXA5, ANXA6, ANXA7, ANXA9, AOPEP, AOX1, AP1AR, AP1G1, AP1G2, AP1S1, AP1S2, AP2A1, AP2A2, AP2M1, AP2S1, AP3B1, AP3D1, AP3M1, AP3M2, AP3S1, AP4B1, AP4E1, AP4M1,
AP4S1, AP5B1, AP5M1, AP5S1, AP5Z1, APAF1, APBA1, APBA3, APBB1, APBB2, APC, APC2, APEH, APEX1, APH1B, API5, APIP, APLF, APLP2, APMAP, APOA1, APOA2, APOA5, APOB, APOBEC2,
APOC1, APOC2, APOC3, APOE, APOF, APOL6, APOLD1, APOM, APOO, APOOL, APP, APPBP2, APPL1, APPL2, APRT, APTX, AQP11, AQR, ARAP1, ARAP2, ARAP3, ARB2A, ARC, ARCN1, AREL1,
ARF1, ARF3, ARF5, ARF6, ARFGAP1, ARFGAP2, ARFGEF1, ARFGEF2, ARFGEF3, ARFIP1, ARFIP2, ARFRP1, ARG2, ARGLU1, ARHGAP1, ARHGAP12, ARHGAP18, ARHGAP19, ARHGAP21, ARHGAP22, ARHGAP23, ARHGAP24, ARHGAP25, ARHGAP26, ARHGAP32,
ARHGAP39, ARHGAP42, ARHGAP45, ARHGAP5, ARHGDIA, ARHGEF11, ARHGEF12, ARHGEF16, ARHGEF17, ARHGEF18, ARHGEF28, ARHGEF3, ARHGEF37, ARHGEF40, ARID1A, ARID1B, ARID2, ARID3A, ARID3B, ARID4A, ARID4B, ARID5A, ARIH1, ARIH2, ARK2N,
ARL1, ARL13B, ARL14EP, ARL14EPL, ARL15, ARL16, ARL2, ARL2-SNX15, ARL2BP, ARL3, ARL4A, ARL4D, ARL5A, ARL5B, ARL6, ARL6IP1, ARL6IP5, ARL6IP6, ARL8A, ARL8B, ARMC1, ARMC10, ARMC5, ARMC7, ARMC9,
ARMCX5, ARMCX6, ARMH2, ARMH3, ARMH4, ARNT, ARPC1A, ARPC1B, ARPC2, ARPC3, ARPC4, ARPC4-TTLL3, ARPC5, ARPC5L, ARPIN-AP3S2, ARRB1, ARRB2, ARRDC1, ARRDC2, ARRDC3, ARRDC4, ARRDC5, ARSA, ARSB, ARSD,
ARSF, ARSH, ARSK, ART4, ART5, ARV1, ARVCF, AS3MT, ASAH1, ASAH2, ASAP1, ASAP2, ASAP3, ASB1, ASB13, ASB16, ASB4, ASB6, ASB7, ASCC2, ASCC3, ASDURF, ASF1A, ASF1B, ASGR1,
ASH1L, ASIC4, ASL, ASMTL, ASNS, ASNSD1, ASPH, ASPHD1, ASPSCR1, ASRGL1, ASS1, ASXL1, ASXL2, ATAD1, ATAD2, ATAD2B, ATAD3A, ATAD3B, ATAD5, ATAT1, ATF2, ATF3, ATF4, ATF6, ATF6B,
ATF7, ATF7-NPFF, ATF7IP2, ATG10, ATG12, ATG13, ATG14, ATG16L2, ATG2A, ATG3, ATG4A, ATG4B, ATG4C, ATG4D, ATG5, ATG7, ATG9A, ATIC, ATL1, ATL2, ATL3, ATM, ATMIN, ATN1, ATOSB,
ATP10D, ATP11A, ATP11B, ATP13A1, ATP13A2, ATP13A4, ATP1B1, ATP1B3, ATP23, ATP2A3, ATP2B1, ATP2B4, ATP5F1A, ATP5F1B, ATP5F1C, ATP5F1D, ATP5F1E, ATP5IF1, ATP5MC1, ATP5ME, ATP5MF-PTCD1, ATP5MGL, ATP5MK, ATP5PD, ATP5PF,
ATP6AP1, ATP6AP1L, ATP6AP2, ATP6V0A1, ATP6V0A2, ATP6V0C, ATP6V0D1, ATP6V0E1, ATP6V0E2, ATP6V1A, ATP6V1B2, ATP6V1C1, ATP6V1D, ATP6V1E2, ATP6V1G1, ATP6V1G2-DDX39B, ATP6V1H, ATP7A, ATP7B, ATP8A1, ATP8B2, ATP8B3, ATP9B, ATPAF2, ATPSCKMT,
ATR, ATRAID, ATRIP, ATRN, ATRX, ATXN1, ATXN10, ATXN1L, ATXN2, ATXN2L, ATXN3, ATXN7, ATXN7L1, ATXN7L3, ATXN7L3B, AUNIP, AUP1, AURKA, AURKAIP1, AURKB, AUTS2, AVEN, AVL9, AVPI1, AVPR1A,
AXDND1, AXIN1, AXIN2, AZGP1, AZI2, AZIN2, AZU1, B2M, B3GALNT2, B3GALT6, B3GAT3, B3GLCT, B3GNT2, B3GNT3, B3GNT5, B4GALT1, B4GALT2, B4GALT4, B4GALT5, B4GALT7, B4GAT1, B9D2, BABAM1, BACE1, BACH2,
BAD, BAG1, BAG2, BAG3, BAG4, BAG5, BAG6, BAHCC1, BAIAP2, BAIAP2L1, BAIAP2L2, BAIAP3, BAK1, BAMBI, BANF1, BANP, BAP1, BAP18, BARD1, BARHL1, BATF, BATF2, BAX, BAZ1B, BAZ2A,
BBIP1, BBOF1, BBS1, BBS10, BBS4, BBS7, BBS9, BBX, BCAM, BCAP29, BCAP31, BCAR1, BCAR3, BCAS2, BCAS3, BCAS4, BCAT1, BCCIP, BCDIN3D, BCKDHA, BCKDHB, BCKDK, BCL10, BCL2, BCL2L1,
BCL2L12, BCL2L2, BCL3, BCL6, BCL7B, BCL7C, BCL9L, BCLAF1, BCOR, BCORL1, BCR, BDH1, BDH2, BDP1, BEAN1, BECN1, BEND3, BEND6, BEND7, BEST1, BET1, BET1L, BFAR, BFSP1, BHLHA9,
BHLHE40, BHLHE41, BHMT2, BICC1, BICD1, BICD2, BICDL1, BICDL2, BICRA, BICRAL, BIK, BIN1, BIN3, BIRC2, BIRC3, BIRC5, BIRC6, BIRC7, BIVM, BIVM-ERCC5, BKGD, BLCAP, BLMH, BLOC1S1, BLOC1S2,
BLOC1S3, BLOC1S4, BLOC1S5, BLOC1S5-TXNDC5, BLOC1S6, BLTP1, BLTP2, BLTP3A, BLTP3B, BLVRA, BLZF1, BMAL1, BMAL2, BMF, BMI1, BMP1, BMP2K, BMP8A, BMPR1A, BMPR2, BMS1, BNIP1, BNIP2, BNIP3, BNIP3L,
BOD1, BOD1L1, BOK, BOLA1, BOLA3, BOP1, BORA, BORCS5, BORCS7, BORCS7-ASMT, BORCS8, BPGM, BPHL, BPIFB1, BPIFB2, BPNT2, BPTF, BRAF, BRAP, BRAT1, BRCA1, BRCA2, BRCC3, BRD10, BRD2,
BRD3OS, BRD4, BRD7, BRD9, BRF1, BRF2, BRI3, BRI3BP, BRIP1, BRIX1, BRK1, BRME1, BRMS1, BRMS1L, BROX, BRPF1, BRPF3, BRSK1, BRSK2, BRWD1, BRWD3, BSDC1, BSN, BST2, BSX,
BTAF1, BTBD1, BTBD10, BTBD19, BTBD7, BTBD8, BTBD9, BTF3, BTF3L4, BTG1, BTG2, BTG3, BTK, BTN3A2, BTRC, BUB1, BUB1B, BUB3, BUD13, BUD31, BYSL, BZW2, C10orf67, C10orf71, C11orf24,
C11orf52, C11orf65, C11orf68, C11orf71, C11orf91, C11orf98, C12orf43, C12orf60, C14orf119, C14orf93, C15orf40, C15orf61, C16orf46, C16orf86, C16orf95, C17orf100, C17orf113, C17orf58, C17orf75, C18orf32, C18orf54, C19orf12, C19orf25, C19orf38, C19orf44,
C19orf47, C19orf48P, C19orf73, C1GALT1, C1GALT1C1L, C1orf116, C1orf159, C1orf174, C1orf210, C1orf232, C1orf50, C1orf52, C1orf53, C1orf56, C1orf74, C1QL1, C1QTNF6, C1RL, C2, C20orf202, C20orf96, C21orf58, C21orf91, C22orf23, C22orf46P,
C2CD2, C2CD2L, C2CD3, C2CD4A, C2CD5, C2orf15, C2orf42, C2orf68, C2orf69, C2orf72, C2orf76, C2orf81, C2orf92, C3, C3AR1, C3orf18, C3orf38, C3orf52, C3orf86P, C4BPA, C4BPB, C4orf33, C4orf36, C4orf46, C5,
C5orf15, C5orf34, C5orf47, C5orf63, C6orf120, C6orf132, C6orf136, C6orf47, C6orf52, C6orf62, C8A, C8B, C8G, C8orf44, C8orf74, C8orf76, C8orf82, C9, C9orf40, C9orf72, C9orf85, CA11, CA13, CA2, CA5A,
CA8, CAAP1, CAB39, CAB39L, CABIN1, CABLES1, CABLES2, CABP1, CACFD1, CACNA1A, CACNA1S, CACNB1, CACNG2, CACTIN, CACYBP, CAD, CADM1, CADPS2, CAGE1, CALB1, CALCOCO1, CALCOCO2, CALM1, CALM2, CALM3,
CALR, CALR3, CALU, CAMK1, CAMK2D, CAMK2G, CAMK2N1, CAMKK2, CAMKMT, CAMKV, CAMLG, CAMP, CAMSAP1, CAMSAP2, CAMSAP3, CAMTA1, CAMTA2, CAND1, CANT1, CANX, CAP1, CAP2, CAPG, CAPN10, CAPN11,
CAPN15, CAPN5, CAPN7, CAPNS1, CAPRIN1, CAPRIN2, CAPS, CAPZA2, CAPZB, CARD10, CARD19, CARD8, CARF, CARHSP1, CARINH, CARM1, CARMIL1, CARMIL2, CARMIL3, CARNMT1, CARS1, CARS2, CASC3, CASK, CASKIN2,
CASP10, CASP3, CASP6, CASP7, CASP8, CASP9, CASS4, CASTOR1, CASTOR3P, CASZ1, CAT, CATIP, CATSPERD, CATSPERE, CATSPERG, CAVIN1, CAVIN2, CBARP, CBFA2T2, CBFA2T3, CBFB, CBL, CBLC, CBLL1, CBLN3,
CBR1, CBR4, CBX1, CBX2, CBX3, CBX4, CBX5, CBY1, CC2D1A, CC2D1B, CC2D2B, CCAR1, CCAR2, CCDC102A, CCDC102B, CCDC106, CCDC107, CCDC117, CCDC121, CCDC122, CCDC124, CCDC125, CCDC126, CCDC134, CCDC137,
CCDC138, CCDC14, CCDC142, CCDC148, CCDC15, CCDC150, CCDC157, CCDC159, CCDC163, CCDC169, CCDC170, CCDC171, CCDC174, CCDC18, CCDC186, CCDC191, CCDC25, CCDC28A-AS1, CCDC3, CCDC30, CCDC32, CCDC38, CCDC40, CCDC42, CCDC43,
CCDC50, CCDC57, CCDC59, CCDC6, CCDC61, CCDC66, CCDC68, CCDC69, CCDC7, CCDC71, CCDC77, CCDC78, CCDC82, CCDC83, CCDC85B, CCDC85C, CCDC86, CCDC87, CCDC88A, CCDC88C, CCDC90B, CCDC91, CCDC92, CCDC93, CCDC97,
CCDC9B, CCHCR1, CCL15, CCL15-CCL14, CCL16, CCL27, CCN1, CCN2, CCNA2, CCNB1, CCNB1IP1, CCND1, CCND3, CCNE1, CCNE2, CCNG1, CCNG2, CCNH, CCNI, CCNJ, CCNJL, CCNK, CCNL1, CCNL2, CCNP,
CCNT1, CCNT2, CCNYL1, CCP110, CCRL2, CCS, CCSER2, CCT2, CCT3, CCT4, CCT5, CCT6A, CCT6B, CCT8, CD109, CD14, CD151, CD164, CD22, CD226, CD24, CD248, CD274, CD276, CD2AP,
CD2BP2, CD300A, CD300LG, CD302, CD320, CD46, CD55, CD58, CD59, CD63, CD68, CD7, CD72, CD74, CD8A, CD99, CDADC1, CDAN1, CDC123, CDC14B, CDC16, CDC20, CDC23, CDC25A, CDC25B,
CDC25C, CDC26, CDC27, CDC34, CDC37L1, CDC40, CDC42, CDC42BPA, CDC42EP1, CDC42EP2, CDC42EP4, CDC45, CDC50A, CDC5L, CDC6, CDC7, CDC73, CDCA2, CDCA3, CDCA4, CDCA5, CDCA7, CDCA8, CDCP2, CDH16,
CDH2, CDH22, CDH23, CDH24, CDHR2, CDHR3, CDIN1, CDIP1, CDK1, CDK11A, CDK11B, CDK12, CDK13, CDK17, CDK2, CDK2AP1, CDK2AP2, CDK3, CDK4, CDK5, CDK5R1, CDK5RAP1, CDK5RAP2, CDK5RAP3, CDK6,
CDK7, CDK8, CDK9, CDKAL1, CDKL1, CDKL3, CDKL4, CDKN1A, CDKN1B, CDKN2A, CDKN2AIP, CDKN2B, CDKN2C, CDKN2D, CDON, CDR2L, CDS1, CDS2, CDV3, CDYL, CEBPA, CEBPB, CEBPD, CEBPE, CEBPZ,
CEBPZOS, CELF1, CELSR3, CEMIP, CEMP1, CENATAC, CENPA, CENPB, CENPBD1P, CENPC, CENPE, CENPF, CENPH, CENPK, CENPL, CENPM, CENPN, CENPO, CENPP, CENPQ, CENPS, CENPU, CENPV, CENPW, CEP104,
CEP112, CEP120, CEP126, CEP131, CEP135, CEP152, CEP162, CEP170, CEP170B, CEP19, CEP192, CEP20, CEP250, CEP290, CEP295, CEP350, CEP44, CEP57, CEP57L1, CEP63, CEP68, CEP70, CEP76, CEP78, CEP83,
CEP85, CEP89, CEP95, CEPT1, CERK, CERS2, CERS5, CERS6, CES1, CES2, CES3, CETN2, CETN3, CFAP107, CFAP126, CFAP184, CFAP20, CFAP210, CFAP298, CFAP298-TCP10L, CFAP36, CFAP410, CFAP418, CFAP43, CFAP52,
CFAP53, CFAP54, CFAP57, CFAP61, CFAP68, CFAP69, CFAP90, CFAP96, CFAP97, CFAP97D1, CFAP99, CFB, CFD, CFDP1, CFI, CFL1, CFL2, CFLAR, CGGBP1, CGN, CGREF1, CGRRF1, CHAC2, CHADL, CHAF1A,
CHAMP1, CHAT, CHCHD1, CHCHD10, CHCHD2, CHCHD3, CHCHD4, CHCHD5, CHCHD6, CHCHD7, CHCT1, CHD1, CHD1L, CHD2, CHD6, CHD7, CHD8, CHD9, CHDH, CHEK2, CHERP, CHFR, CHGB, CHIC2, CHID1,
CHKA, CHKB-CPT1B, CHLSN, CHM, CHML, CHMP1A, CHMP1B, CHMP2A, CHMP2B, CHMP3, CHMP4B, CHMP4C, CHMP5, CHN1, CHN2, CHP1, CHPF, CHPF2, CHPT1, CHRAC1, CHRD, CHRNA4, CHST10, CHST13, CHST14,
CHST15, CHST2, CHST3, CHST6, CHST7, CHSY1, CHSY3, CHTF8, CHTOP, CHUK, CIAO1, CIAO2A, CIAO2B, CIAO3, CIAPIN1, CIB1, CIB2, CIBAR1, CIC, CILK1, CIMIP2B, CIMIP2C, CIMIP5, CINP, CIP2A,
CIPC, CIRBP, CIROP, CIRSR, CISD1, CISD2, CISD3, CISH, CITED2, CITED4, CKAP2, CKAP2L, CKAP5, CKLF, CKLF-CMTM1, CKMT2, CKS1B, CKS2, CLASP1, CLASP2, CLASRP, CLBA1, CLCC1, CLCF1, CLCN2,
CLCN3, CLCN4, CLCN5, CLCN6, CLCNKA, CLDN1, CLDN16, CLDN19, CLDN23, CLDN25, CLDN6, CLDN7, CLDND1, CLEC16A, CLGN, CLHC1, CLIC1, CLIC4, CLINT1, CLK1, CLK2, CLK3, CLK4, CLMN, CLN3,
CLN6, CLNS1A, CLOCK, CLP1, CLPB, CLPP, CLPSL2, CLPTM1L, CLPX, CLSPN, CLSTN1, CLSTN3, CLTA, CLTB, CLTC, CLTCL1, CLU, CLYBL, CMAS, CMC1, CMPK1, CMSS1, CMTM3, CMTM4, CMTM7,
CMTM8, CMTR1, CNBD2, CNBP, CNGA1, CNGA4, CNIH1, CNIH4, CNKSR3, CNN2, CNN3, CNNM2, CNNM3, CNNM4, CNOT1, CNOT10, CNOT11, CNOT12, CNOT2, CNOT3, CNOT4, CNOT6, CNOT6L, CNOT7, CNOT8,
CNOT9, CNP, CNPPD1, CNPY2, CNPY3, CNPY4, CNST, CNTD1, CNTLN, CNTNAP1, CNTRL, CNTROB, COA1, COA3, COA4, COA5, COA6, COA7, COA8, COCH, COG1, COG2, COG3, COG4, COG6,
COG7, COG8, COIL, COL16A1, COL20A1, COL27A1, COL7A1, COLGALT2, COMMD1, COMMD10, COMMD2, COMMD3, COMMD3-BMI1, COMMD5, COMMD6, COMMD8, COMMD9, COMTD1, COP1, COPA, COPB1, COPB2, COPE, COPG1, COPG2,
COPS2, COPS3, COPS6, COPS7A, COPS7B, COPZ1, COQ10A, COQ10B, COQ2, COQ3, COQ4, COQ5, COQ6, COQ8B, COQ9, CORO1C, CORO2A, CORO7, COTL1, COX10, COX11, COX14, COX15, COX16, COX17,
COX18, COX19, COX20, COX5A, COX5B, COX6A1, COX6B1, COX7B, COX7C, COX8A, COXFA4, COXFA4L2, COXFA4L3, CP, CPAP, CPB2, CPD, CPEB2, CPEB3, CPEB4, CPHXL, CPLANE1, CPLANE2, CPN1, CPN2,
CPNE1, CPNE2, CPNE3, CPNE5, CPOX, CPPED1, CPQ, CPS1, CPSF1, CPSF2, CPSF3, CPSF4, CPSF4L, CPSF6, CPSF7, CPT1A, CPT2, CPTP, CPXM1, CPXM2, CPZ, CRABP2, CRACD, CRADD, CRAMP1,
CRAT, CRBN, CRCP, CREB1, CREB3, CREB3L1, CREB3L2, CREB3L3, CREB3L4, CREBBP, CREBL2, CREBRF, CREG1, CRELD1, CREM, CRIM1, CRIP1, CRIP3, CRIPAK, CRIPT, CRIPTO, CRISPLD2, CRKL, CRLF1, CRLF3,
CRLS1, CROT, CRPPA, CRTAP, CRTC1, CRTC2, CRTC3, CRY1, CRYBG1, CRYBG2, CRYBG3, CRYGC, CRYL1, CRYZ, CS, CSAD, CSE1L, CSF3, CSGALNACT2, CSK, CSKMT, CSMD3, CSNK1A1, CSNK1D, CSNK1E,
CSNK1G1, CSNK1G2, CSNK1G3, CSNK2A1, CSNK2A2, CSNK2B, CSPP1, CSRNP2, CSRP2, CST5, CST9, CSTA, CSTB, CSTF1, CSTF2T, CSTF3, CSTPP1, CTBP1, CTBS, CTC1, CTCF, CTDNEP1, CTDP1, CTDSP1, CTDSP2,
CTDSPL, CTDSPL2, CTH, CTHRC1, CTIF, CTNNBIP1, CTNNBL1, CTNS, CTPS1, CTPS2, CTR9, CTSC, CTSO, CTTN, CTTNBP2, CTTNBP2NL, CTU1, CTU2, CUEDC1, CUEDC2, CUL2, CUL3, CUL4A, CUL5, CUL7,
CUL9, CUTA, CUX1, CWC15, CWC22, CWC25, CWC27, CWF19L1, CWF19L2, CX3CL1, CXADR, CXCL12, CXCL16, CXCL17, CXCL2, CXCL8, CXCR6, CXorf38, CXorf58, CXXC1, CXXC4, CXXC5, CYB561, CYB561A3, CYB561D1,
CYB561D2, CYB5A, CYB5B, CYB5D1, CYB5D2, CYB5R1, CYB5R4, CYB5R5, CYBA, CYBC1, CYC1, CYCS, CYGB, CYLD, CYP11A1, CYP1A1, CYP20A1, CYP24A1, CYP26A1, CYP27A1, CYP2E1, CYP2R1, CYP2W1, CYP39A1, CYP3A43,
CYP46A1, CYP4F11, CYP4F3, CYP4V2, CYP7A1, CYREN, CYSRT1, CYTH1, CYTH3, CZIB, DAAM1, DAB1, DACT3, DAD1, DAGLA, DAGLB, DALRD3, DAP, DAPK2, DAPK3, DARS2, DAXX, DAZAP1, DBF4, DBF4B,
DBI, DBNDD1, DBNL, DBP, DBR1, DBT, DCAF1, DCAF11, DCAF13, DCAF17, DCAF4, DCAF5, DCAF6, DCAF7, DCAF8, DCAKD, DCBLD2, DCDC2, DCLRE1A, DCLRE1B, DCLRE1C, DCP1A, DCP1B, DCP2, DCPH1,
DCSTAMP, DCTD, DCTN1, DCTN2, DCTN3, DCTN4, DCTN5, DCTN6, DCTPP1, DCUN1D2, DCUN1D3, DCUN1D4, DCUN1D5, DCXR, DDA1, DDAH1, DDB2, DDC, DDHD1, DDI2, DDIT3, DDIT4, DDN, DDOST, DDRGK1,
DDX10, DDX17, DDX18, DDX19A, DDX19B, DDX21, DDX23, DDX24, DDX25, DDX27, DDX31, DDX39A, DDX39B, DDX3X, DDX42, DDX46, DDX47, DDX49, DDX50, DDX51, DDX52, DDX54, DDX55, DDX59, DDX6,
DEAF1, DECR1, DECR2, DEDD, DEDD2, DEF6, DEK, DELE1, DEMA1, DENND10, DENND1B, DENND2B, DENND2C, DENND4A, DENND4B, DENND4C, DENND5A, DENND5B, DENND6A, DENND6B, DENR, DEPDC1, DEPDC1B, DEPDC4, DEPDC5,
DEPDC7, DEPP1, DEPTOR, DERA, DERL1, DERL2, DERPC, DESI1, DESI2, DET1, DEXI, DFFA, DFFB, DGAT1, DGCR2, DGCR6L, DGCR8, DGKA, DGKD, DGKE, DGKG, DGKQ, DGLUCY, DGUOK, DHCR24,
DHCR7, DHDDS, DHDH, DHFR, DHFR2, DHODH, DHPS, DHRS1, DHRS11, DHRS12, DHRS13, DHRS3, DHRS4, DHRSX, DHTKD1, DHX15, DHX16, DHX29, DHX30, DHX33, DHX34, DHX35, DHX36, DHX37, DHX38,
DHX40, DHX57, DHX58, DHX8, DHX9, DIABLO, DIAPH1, DIDO1, DIMT1, DIO1, DIP2A, DIP2B, DIP2C-AS1, DIPK1A, DIPK2A, DIRAS1, DIS3, DISC1, DISP3, DIXDC1, DKFZp434P228, DKK1, DKKL1, DLEU1, DLG2,
DLG4, DLG5, DLL1, DLL3, DLL4, DLST, DLX2, DLX3, DLX4, DLX6, DMAC2L, DMAP1, DMGDH, DMKN, DMTF1, DMWD, DMXL2, DNAAF1, DNAAF10, DNAAF11, DNAAF5, DNAAF8, DNAAF9, DNAH10, DNAH2,
DNAI4, DNAI7, DNAJA1, DNAJA2, DNAJA3, DNAJB1, DNAJB11, DNAJB14, DNAJB2, DNAJB4, DNAJB9, DNAJC1, DNAJC10, DNAJC11, DNAJC12, DNAJC13, DNAJC14, DNAJC16, DNAJC17, DNAJC19, DNAJC2, DNAJC21, DNAJC22, DNAJC24, DNAJC25,
DNAJC25-GNG10, DNAJC27, DNAJC28, DNAJC3, DNAJC30, DNAJC5, DNAJC8, DNAL1, DNASE1, DNASE2, DNHD1, DNLZ, DNM1, DNM1L, DNM2, DNMBP, DNMT1, DNMT3A, DNMT3B, DNPH1, DNTTIP1, DOC2B, DOCK4, DOCK5, DOCK6,
DOCK7, DOCK8, DOK1, DOK6, DOK7, DOLK, DOLPP1, DONSON, DOP1A, DOP1B, DORIP1, DOT1L, DPAGT1, DPF2, DPH1, DPH2, DPH3, DPH5, DPH6, DPH7, DPM1, DPM3, DPP3, DPP4, DPP8,
DPP9, DPY19L3, DPY19L4, DPY30, DPYSL4, DQX1, DR1, DRAM1, DRAM2, DRAP1, DRC10, DRC12, DRC4, DRC7, DRC8, DRC9, DRG1, DRG2, DRICH1, DROSHA, DSC2, DSCAML1, DSCC1, DSE, DSG2,
DSN1, DSP, DST, DSTN, DSTYK, DTD2, DTL, DTNA, DTNB, DTNBP1, DTWD1, DTWD2, DTX3L, DTYMK, DUOXA1, DUS1L, DUS2, DUS3L, DUSP1, DUSP10, DUSP11, DUSP12, DUSP14, DUSP16, DUSP19,
DUSP3, DUSP4, DUSP5, DUSP6, DUSP7, DUSP8, DUSP9, DVL1, DVL2, DVL3, DXO, DYNC1H1, DYNC1I1, DYNC1I2, DYNC1LI1, DYNC1LI2, DYNC2H1, DYNC2I1, DYNC2I2, DYNC2LI1, DYNLL1, DYNLL2, DYNLRB1, DYNLT1, DYNLT2,
DYNLT2B, DYNLT3, DYNLT4, DYRK2, DYRK3, DYRK4, DZANK1, DZIP1, DZIP3, E2F1, E2F2, E2F3, E2F4, E2F5, E2F6, E2F7, E4F1, EAF2, EAPP, EARS2, EBAG9, EBF1, EBI3, EBPL, ECE1,
ECH1, ECHDC1, ECHDC2, ECI2, ECSIT, ECT2, EDA, EDA2R, EDC4, EDEM1, EDEM2, EDEM3, EDF1, EDRF1, EEA1, EEF1A1, EEF1AKMT1, EEF1AKMT2, EEF1AKMT4-ECE2, EEF1B2, EEF1E1, EEF1E1-BLOC1S5, EEF1G, EEF2, EEF2K,
EEFSEC, EEIG1, EEIG2, EEPD1, EFCAB11, EFCAB14, EFCAB6, EFCAB7, EFEMP2, EFHB, EFHC1, EFHD1, EFHD2, EFL1, EFNA1, EFNA2, EFNA4, EFNB1, EFNB2, EFR3A, EFR3B, EFTUD2, EGFLAM, EGFR, EGLN2,
EGLN3, EGR1, EGR3, EGR4, EHBP1, EHBP1L1, EHD1, EHD2, EHD4, EHHADH, EHMT1, EHMT2, EI24, EID2, EID2B, EIF1, EIF1AD, EIF1AX, EIF1AY, EIF1B, EIF2A, EIF2AK1, EIF2AK2, EIF2AK3, EIF2AK4,
EIF2B1, EIF2B2, EIF2B3, EIF2B4, EIF2B5, EIF2D, EIF2S1, EIF2S2, EIF2S3, EIF3A, EIF3B, EIF3D, EIF3G, EIF3J, EIF3K, EIF3L, EIF3M, EIF4A1, EIF4A2, EIF4A3, EIF4B, EIF4EBP1, EIF4EBP2, EIF4EBP3, EIF4ENIF1,
EIF4G1, EIF4G2, EIF4G3, EIF4H, EIF5, EIF5A, EIF5A2, EIF5B, EIF6, EIPR1, ELAC1, ELAC2, ELAPOR1, ELAPOR2, ELAVL1, ELAVL3, ELF1, ELF2, ELF4, ELK3, ELK4, ELL, ELL2, ELL3, ELMOD2,
ELMOD3, ELOB, ELOC, ELOF1, ELOVL1, ELOVL2, ELOVL3, ELOVL5, ELOVL7, ELP1, ELP2, ELP4, ELP6, EMC1, EMC10, EMC2, EMC4, EMC6, EMC7, EMC8, EMC9, EMD, EME1, EME2, EMG1,
EML2, EML3, EML4, EML5, EML6, EMP2, EMP3, EMSY, EMX1, ENAH, ENAM, ENC1, ENDOG, ENDOV, ENGASE, ENHO, ENKD1, ENKUR, ENO1, ENO3, ENOPH1, ENOSF1, ENOX2, ENPP1, ENPP2,
ENPP3, ENSA, ENTPD2, ENTPD4, ENTPD5, ENTPD6, ENTPD7, ENTPD8, ENTR1, ENTREP3, ENY2, EOGT, EP300, EP400, EP400P1, EPB41, EPB41L2, EPB41L4A, EPB41L4B, EPB41L5, EPC1, EPCAM, EPG5, EPHA2, EPHB4,
EPHX1, EPHX2, EPM2AIP1, EPN1, EPOP, EPOR, EPRS1, EPS15, EPS8, EPS8L3, ERAL1, ERAP1, ERBB2, ERBIN, ERC1, ERC2, ERCC1, ERCC3, ERCC4, ERCC6L2, ERCC8, ERF, ERG28, ERGIC1, ERGIC2,
ERGIC3, ERH, ERI1, ERI2, ERI3, ERICH6, ERLEC1, ERLIN2, ERLN, ERMAP, ERMARD, ERMP1, ERO1A, ERO1B, ERP29, ERP44, ERRFI1, ERV3-1, ERVK3-1, ESAM, ESCO1, ESD, ESF1, ESPL1, ESR2,
ESRRA, ESS2, ESYT1, ESYT2, ESYT3, ETAA1, ETF1, ETFA, ETFB, ETFDH, ETFRF1, ETHE1, ETNK1, ETNK2, ETNPPL, ETS2, ETV3, ETV6, EVA1A, EVA1B, EVC, EVC2, EVI5, EVI5L, EVL,
EVPL, EWSR1, EXD1, EXD2, EXD3, EXO1, EXO5, EXOC1, EXOC2, EXOC3, EXOC3L1, EXOC3L4, EXOC4, EXOC5, EXOC6B, EXOC7, EXOC8, EXOSC1, EXOSC4, EXOSC5, EXOSC6, EXOSC9, EXT1, EXT2, EXTL1,
EXTL2, EYA3, EZH1, EZH2, EZR, F10, F11, F11R, F12, F13B, F2, F2R, F2RL1, F2RL3, F3, F5, F7, F8, FA2H, FAABTP, FAAH, FAAH2, FAAP24, FABP1, FABP5,
FADS1, FADS2, FAF1, FAHD1, FAHD2A, FAIM, FAM110A, FAM111A, FAM114A1, FAM114A2, FAM117A, FAM117B, FAM120A, FAM120AOS, FAM124B, FAM131A, FAM133B, FAM13A, FAM149B1, FAM151B, FAM161A, FAM161B, FAM162A, FAM168A, FAM168B,
FAM169A, FAM171A2, FAM171B, FAM174A, FAM174B, FAM174C, FAM186A, FAM187A, FAM193A, FAM193B, FAM199X, FAM204A, FAM20A, FAM20B, FAM20C, FAM216A, FAM220A, FAM222A, FAM227B, FAM228B, FAM229B, FAM234A, FAM241A, FAM24B, FAM32A,
FAM3A, FAM3C, FAM43A, FAM43B, FAM47E, FAM53B, FAM76A, FAM76B, FAM78B, FAM81A, FAM89B, FAM8A1, FAM91A1, FAN1, FANCA, FANCC, FANCD2, FANCE, FANCG, FANCI, FANCL, FANCM, FARP1, FARP2, FARS2,
FARSA, FARSB, FAS, FASN, FASTK, FASTKD1, FASTKD2, FASTKD3, FASTKD4, FASTKD5, FAT1, FAT4, FAU, FAXDC2, FBF1, FBH1, FBL, FBLN7, FBN3, FBRS, FBXL12, FBXL13, FBXL14, FBXL17, FBXL18,
FBXL19, FBXL3, FBXL4, FBXL5, FBXL8, FBXL9P, FBXO10, FBXO11, FBXO15, FBXO17, FBXO21, FBXO22, FBXO28, FBXO3, FBXO30, FBXO31, FBXO32, FBXO33, FBXO34, FBXO36, FBXO38, FBXO4, FBXO41, FBXO42, FBXO43,
FBXO44, FBXO45, FBXO46, FBXO48, FBXO5, FBXO6, FBXO7, FBXW11, FBXW2, FBXW4, FBXW5, FBXW7, FBXW8, FBXW9, FCF1, FCGR2A, FCGRT, FCHO2, FCHSD2, FCSK, FDPS, FDX1, FDX2, FDXR, FECH,
FEM1A, FEM1B, FEM1C, FEN1, FERMT1, FERMT3, FERRY3, FETUB, FGA, FGB, FGD4, FGD6, FGF1, FGF18, FGF19, FGF21, FGF22, FGF9, FGFR1, FGFR1OP2, FGFR2, FGFR3, FGFR4, FGG, FGGY,
FGL1, FH, FHDC1, FHIP1A, FHIP1B, FHIP2A, FHIP2B, FHIT, FHOD1, FHOD3, FIBP, FICD, FIG4, FIGN, FIGNL2, FILIP1L, FIMP1, FIP1L1, FIS1, FITM2, FKBP10, FKBP14, FKBP15, FKBP1A, FKBP1B,
FKBP2, FKBP3, FKBP4, FKBP7, FKBP8, FKBP9, FKBPL, FKRP, FKTN, FLAD1, FLCN, FLII, FLOT1, FLOT2, FLRT3, FLT3LG, FLVCR1, FLVCR2, FLYWCH1, FLYWCH2, FMC1, FMNL2, FMO4, FMO5, FMR1,
FN1, FN3K, FN3KRP, FNBP1, FNBP1L, FNBP4, FNDC3A, FNDC3B, FNDC4, FNDC5, FNDC8, FNIP1, FNIP2, FOLR3, FOS, FOSB, FOSL1, FOSL2, FOXA1, FOXA2, FOXA3, FOXC1, FOXD3, FOXH1, FOXJ1,
FOXJ2, FOXJ3, FOXK1, FOXK2, FOXM1, FOXN2, FOXN3, FOXN4, FOXO1, FOXO3, FOXO6, FOXP1, FOXP4, FOXQ1, FOXRED1, FOXRED2, FPGT, FRA10AC1, FRAS1, FRAT1, FRAT2, FRG1, FRK, FRMD3, FRMD5,
FRMD8, FRRS1, FRRS1L, FRS2, FRS3, FRYL, FSAF1, FSCN1, FSIP1, FST, FSTL3, FTCD, FTCDNL1, FTH1, FTL, FTSJ1, FUBP1, FUBP3, FUCA1, FUCA2, FUNDC1, FUOM, FUS, FUT1, FUT2,
FUT5, FUT6, FUZ, FXR2, FXYD1, FYB2, FYCO1, FYN, FYRD1, FYTTD1, FZD1, FZD3, FZD4, FZD5, FZD7, FZD9, FZR1, G0S2, G2E3, G3BP1, G3BP2, G6PC1, G6PC3, G6PD, GAA,
GAB1, GAB2, GABARAP, GABARAPL1, GABARAPL2, GABPB1, GABRB3, GABRE, GADD45A, GADD45B, GADD45GIP1, GAK, GAL3ST2, GALC, GALE, GALK2, GALM, GALNS, GALNT11, GALNT4, GALR2, GALT, GAMT, GAN, GANAB,
GANC, GAPDH, GAPVD1, GAR1, GAREM1, GAREM2, GARRE1, GARS1, GART, GAS2, GAS2L1, GAS2L3, GAST, GATA6, GATAD1, GATAD2A, GATAD2B, GATB, GATC, GATD1, GATM, GBA2, GBF1, GBP4, GCA,
GCAT, GCC2, GCDH, GCFC2, GCH1, GCHFR, GCKR, GCLM, GCN1, GCNT3, GCSH, GDAP2, GDE1, GDF15, GDF2, GDF5, GDF5-AS1, GDF7, GDNF, GDPD1, GDPD5, GDPGP1, GEM, GEMIN2, GEMIN5,
GEMIN6, GEMIN7, GEMIN8, GEN1, GET1, GET3, GET4, GFER, GFI1, GFOD2, GFPT1, GFUS, GGA1, GGCT, GGCX, GGH, GGNBP2, GGT1, GGT7, GHDC, GHITM, GHRL, GHSR, GID4, GID8,
GIGYF1, GIGYF2, GIN1, GINM1, GINS1, GINS4, GIPC1, GIPC2, GIT2, GJB1, GJC2, GJC3, GK, GK5, GLA, GLB1, GLB1L, GLB1L3, GLCCI1, GLCE, GLDC, GLE1, GLG1, GLI1, GLI4,
GLIPR1L1, GLIS2, GLMN, GLO1, GLRA1, GLRX, GLRX3, GLS, GLS2, GLT8D1, GLT8D2, GLTPD2, GLUD1, GLUL, GLYCTK, GLYR1, GMCL1, GMDS, GMEB2, GMFB, GMNN, GMPPA, GMPPB, GMPR2, GMPS,
GNA11, GNA12, GNA13, GNAI2, GNAI3, GNAQ, GNAT2, GNAZ, GNB1, GNB1L, GNB2, GNB4, GNG3, GNG4, GNG5, GNG7, GNL1, GNL2, GNL3, GNL3L, GNMT, GNPAT, GNPDA1, GNPDA2, GNPNAT1,
GNPTG, GNS, GOLGA1, GOLGA2, GOLGA3, GOLGA4, GOLGA5, GOLGA7, GOLGA7B, GOLGA8A, GOLGB1, GOLIM4, GOLM2, GOLPH3, GOLT1A, GOLT1B, GON4L, GON7, GOPC, GORAB, GORASP2, GOSR1, GOSR2, GOT1, GOT2,
GP6, GPAA1, GPALPP1, GPAM, GPANK1, GPAT3, GPATCH11, GPATCH2, GPATCH2L, GPATCH3, GPATCH4, GPATCH8, GPBP1, GPBP1L1, GPC3, GPC6, GPCPD1, GPD1, GPHN, GPI, GPKOW, GPLD1, GPN2, GPN3, GPR108
